Relations of Homo sapiens NMUR2 in curated interaction databases, through Pathway Commons

NMUR2 interacts with ADAMTSL4 (IntAct/BioGRID) [PMID 25416956]; ADCK2 (IntAct/BioGRID) [PMID 28514442, 33961781]; ATP11C (IntAct/BioGRID) [PMID 28514442]; ATP2B4 (IntAct/BioGRID) [PMID 28514442, 33961781]; CHPT1 (IntAct/BioGRID) [PMID 28514442, 33961781]; DNAJC18 (IntAct/BioGRID) [PMID 28514442, 33961781]; EPHX1 (IntAct/BioGRID) [PMID 28514442]; IGHA2 (IntAct) [PMID 28514442]; KRTAP13-1 (BioGRID) [PMID 25416956]; LRRC8E (IntAct/BioGRID) [PMID 28514442, 33961781]; NMU (BIND/BioGRID/HPRD) [PMID 10887190, 10894543, 10899166, 15635449]; NOTCH2NLA (IntAct/BioGRID) [PMID 25416956]; OSBPL8 (IntAct/BioGRID) [PMID 28514442]; PDZD8 (IntAct/BioGRID) [PMID 28514442]; PPIB (BioGRID) [PMID 28514442, 33961781]; SLC12A6 (IntAct/BioGRID) [PMID 28514442, 33961781]; SLC12A7 (IntAct/BioGRID) [PMID 28514442, 33961781]; SLC12A9 (IntAct/BioGRID) [PMID 28514442, 33961781]; SLC29A1 (BioGRID) [PMID 33961781]; SLC41A3 (IntAct/BioGRID) [PMID 28514442]; SLC4A2 (BioGRID) [PMID 33961781]; SLC6A6 (IntAct/BioGRID) [PMID 28514442]; SMPD2 (BioGRID) [PMID 33961781]; TAOK2 (IntAct/BioGRID) [PMID 28514442, 33961781]; TCF4 (IntAct/BioGRID) [PMID 25416956].
NMUR2 interacts with TMEM179B (BioGRID) [PMID 33961781]; TMEM63A (IntAct/BioGRID) [PMID 28514442]; TRAF2 (IntAct/BioGRID) [PMID 25416956]; TYW1 (IntAct/BioGRID) [PMID 28514442, 33961781]; VMP1 (BioGRID) [PMID 33961781].